500 genes down-regulated by SARS-CoV-2 in mouse lung tissue from GSE150847
Mus musculus, Enrichr library COVID-19 Related Gene Sets 2021

Study: GSE150847
Set type: gene sets from coronavirus studies: infection signatures, host interactors and screen hits
Resource: https://maayanlab.cloud/covid19/

Genes (358):
Abat Abca12 Abcc9 Abcg4 Ablim3 Acsl6 Acsm5 Acss3 Actc1 Actg2 Adamts5 Adh7 Ahnak Aldh1a2 Aldob Alox5 Aloxe3 Alx4 Amot Ano4 Ano7 Apbb1 Apoa1 Apoa4 Apob
Arhgap20 Arx Atp10b Atp4a B3galt5 Bag1 Bend6 Bhlhe23 Bicc1 Bnc2 Bpifb4 Camk2n1 Cavin2 Ccnb1 Ccnb2 Cdc42bpg Cdhr1 Cdhr2 Cdk5r2 Cdkl2 Cdkn2c Cgnl1 Chd5 Chp2 Chrm1
Cks1b Clec3b Clgn Clip3 Clybl Cngb1 Cnn1 Cntn1 Col17a1 Col25a1 Col6a5 Col9a2 Cox6b2 Coxfa4l2 Cpne5 Crebl2 Crhr1 Crip1 Cryab Crybb3 Cryz Cspg5 Cx3cr1 Cxcl2 Cyb5a
Cyb5d1 Cyb5r3 Cygb Dact1 Dbndd2 Dclk1 Dcn Ddah2 Disp3 Dlgap3 Dlk1 Dlx2 Dmbt1 Dpf1 Dpp10 Dpt Dpysl3 Dpysl5 Dscam Dusp3 Dusp9 Dut Ednrb Eef1b2 Eid1
Enpp3 Epha10 Epm2a Erg Etv1 Evpl F2 Faim2 Fam149a Fam171a2 Fbxo41 Fcgbp Fgf1 Fgf7 Fmo1 Fmo2 Fmo5 Foxl1 Foxn4 Frmpd4 G0s2 Gabarapl1 Gabra3 Gap43 Gas1
Gas7 Gc Gcat Gdf10 Gid4 Glis1 Glo1 Glrx5 Gng7 Gpc6 Gpr27 Gpr45 Gria1 Grik4 Grm2 Gsta3 Gstk1 Gstm1 Gstm2 Gtf2h5 Hmgcs2 Hmgn5 Hoxa11 Hoxc8 Hoxd1
Hpgd Htatsf1 Htra3 Imp3 Igfbp5 Igip Inmt Insm2 Iqgap3 Itgbl1 Jcad Jph3 Jph4 Kcna2 Kcna6 Kcnc4 Kcnk10 Kcnma1 Kcns1 Kctd10 Khdrbs3 Kif1c Kif26b Klf14 Klhl1
Klhl13 Klk6 Krt20 Krt9 Ksr2 Lars2 Lbx1 Lgalsl Lhfpl5 Lhx3 Lin7c Lmntd1 Lrat Lsm2 Lvrn Lypd8 Magi2 Map1b Map1lc3a Masp1 Medag Mei1 Mgll Mmp24 Mpc1
Mroh2a Mroh5 Mturn Muc13 Myh7b Myl9 Myo15b Myo1a Myo1h Naaladl1 Nap1l1 Ndn Ndrg2 Necab2 Nedd4 Nek7 Neto1 Nhlrc2 Npas2 Nt5dc2 Ntn4 Ntrk2 Ntrk3 Nxnl2 Oit3
Osr1 Oxct1 Palld Papss1 Pard6g Pax6 Pcdh15 Pcdha1 Pcdha11 Pcdha3 Pcdha5 Pcdha8 Pcdha9 Pcdhac1 Pcdhac2 Pcolce2 Pebp1 Pf4 Pgm5 Phactr2 Pink1 Pkia Pnrc1 Pou4f2 Ppfia3
Ppl Ppp1r14a Ppp1r14b Ppp1r3c Prr16 Prrx2 Prss56 Prx Ptgfr Ptp4a3 Pygm Pygo1 Rab40b Rassf8 Rbp1 Rcan2 Rdx Reln Reps2 Rftn2 Rgs6 Rgs7bp Rhobtb3 Rhod Rnf7
Rpl31 Rpl36 Rpl36a Rpl37a Rplp0 Rprml Rps15a Rps17 Rps21 Rps23 Rps4x Rtl8b S100a1 Scara5 Scoc Scrt2 Sema6c Sez6l Sh3gl3 Sh3pxd2a Shc2 Shc4 Sim1 Sim2 Skida1
Slc12a5 Slc12a8 Slc17a7 Slc22a16 Slc25a4 Slco2b1 Slitrk4 Smim13 Smoc2 Sox4 Spef1 Sptbn1 Sptbn4 Sspn Stmn2 Ston1 Stra8 Strc Synm Tagln Tbca Me1 Tchh Tektl1 Tet1
Tfap2a Tgfb3 Thap12 Tlcd1 Tln2 Tmeff2 Tmem126b Tmem59l Tmem72 Tmod2 Tppp3 Trak2 Trank1 Trim9 Tshz2 Ttk Ttl Tuba1a Ube2ql1 Unc80 Uqcr10 Usp29 Usp46 Vash1 Vgll3
Vil1 Vwa5b2 Wasf3 Wdr38 Wt1 Wwtr1 Xkr7 Yaf2
